16479545-SuppTable1
Homo sapiens, Harmonizome dataset GeneSigDB Published Gene Signatures

Study: PMID:16479545
Link: http://genesigdb.org/genesigdb/signaturedetail.jsp?signatureId=16479545-SuppTable1
Set type: PubMedID
Association: gene-PubMedID associations by PubMedID of publication reporting gene signature
Measurement: association by data aggregation

Genes (128):
LMO4, IRF1, CSF1, ABHD17C, SAA3P, TMA16, GADD45B, MAFB, CXCL10, DUSP6, IL1A, FPR2, SAMSN1, CXCL1, PTPN18, KDR, TFEC, GPR183, IFI16, PILRB, C3, IL6, CCL4, CD274, RHBDF2,
PPFIA3, IER3, PTGER4, REL, PLPP1, CCR1, TNF, IKBKE, SLC7A11, NOS2, NFKB2, IL1B, CMPK2, GBP2, MEX3B, IFRD1, RAB12, TREX1, TNIP1, CXCL9, NFKBIZ, ZNF263, ARG2, GEM, CCL3,
DUSP2, CD83, SQSTM1, CXCL11, GCH1, IRGM, CCL5, TLR2, ID2, FPR1, CASP4, NR1H3, EHD1, HSPA1A, TAGAP, PROCR, CLEC4E, HCAR2, CXCL2, CISH, MAP3K8, SPATA13, BIRC3, FPR3, IL15,
DUSP16, ID1, TRAF3, MAP2K6, SPHK1, RNF169, TSC22D1, TNFAIP2, VCAM1, G0S2, PTGIR, GCNT1, SKIL, CLIC4, BATF, TNFAIP3, GPD2, PRDM1, ACSL1, IL12B, GPR65, RGS2, HTRA1, ITGA4, GPR18,
FAS, RELB, NOCT, NFKBIE, ARHGEF3, MEFV, RALGDS, SOD2, PLK2, TNFSF9, PTGS2, SERPINE1, IFNB1, MYC, PDGFA, P2RY2, LPAR6, CCRL2, IFNA7, TRAF1, CFLAR, ETS2, SOCS3, SGK1, CD14,
CD40, LTB, ADORA2B
